L-isoleucine:2-oxoglutarate transaminase activity
Arabidopsis thaliana, Gene Ontology annotations

Catalysis of the reaction: L-isoleucine + 2-oxoglutarate = (S)-3-methyl-2-oxopentanoate + L-glutamate.

Identifier: GO:0052656
Synonyms: L-isoleucine aminotransferase activity; L-isoleucine-2-oxoglutarate transaminase activity
Parent terms: is a branched-chain-amino-acid:2-oxoglutarate transaminase activity
Aspect: molecular function
Evidence codes: EXP inferred from experiment; IDA direct assay; IEA electronic annotation

Genes annotated directly (5):
- AT1G50110 (D-aminoacid aminotransferase-like PLP-dependent enzymes superfamily protein): enables, IDA PMID:25851613; IEA
- ATBCAT-5 (branched-chain amino acid aminotransferase 5 / branched-chain amino acid transaminase 5 (BCAT5)): enables, IEA
- BCAT-1 (branched-chain amino acid transaminase 1): enables, IEA
- BCAT-2 (branched-chain amino acid transaminase 2): enables, EXP PMID:18318836; IEA
- BCAT3 (branched-chain aminotransferase 3): enables, EXP PMID:18162591; IEA
